Organism: Homo sapiens
Source: Enrichr library PheWeb 2019
Set type: genes mapped to variants associated with a trait
Resource: http://pheweb.sph.umich.edu/

Genes (31):
- ABHD14A (abhydrolase domain containing 14A)
- ABHD14A-ACY1 (ABHD14A-ACY1 readthrough)
- ABHD14B (abhydrolase domain containing 14B)
- ACSS2 (acyl-CoA synthetase short chain family member 2)
- ACY1 (aminoacylase 1)
- ADCK1 (aarF domain containing kinase 1)
- AIFM2 (AIF family member 2, ferroptosis suppressor)
- ALKBH1 (alkB homolog 1, histone H2A dioxygenase)
- CAMK2B (calcium/calmodulin dependent protein kinase II beta)
- CRIM1 (cysteine rich transmembrane BMP regulator 1)
- CTC-398G3.6
- DAAM1 (dishevelled associated activator of morphogenesis 1)
- DDX18 (DEAD-box helicase 18)
- DOP1B (DOP1 leucine zipper like protein B)
- ELAVL3 (ELAV like RNA binding protein 3)
- GPR62 (G protein-coupled receptor 62)
- GTSCR1 (Gilles de la Tourette syndrome chromosome region, candidate 1)
- KCNQ1 (potassium voltage-gated channel subfamily Q member 1)
- LBH (LBH regulator of Wnt signaling pathway)
- LHX3 (LIM homeobox 3)
- LRRTM4 (leucine rich repeat transmembrane neuronal 4)
- MYOCD (myocardin)
- SH3BGRL (SH3 domain binding glutamate rich protein like)
- SLIRP (SRA stem-loop interacting RNA binding protein)
- SLIRP-OT1 (SLIRP overlapping transcript 1)
- SNW1 (SNW domain containing 1)
- TCEA3 (transcription elongation factor A3)
- TENM4 (teneurin transmembrane protein 4)
- XYLT1 (xylosyltransferase 1)
- ZNF653 (zinc finger protein 653)
- ZNF703 (zinc finger protein 703)

Gene set: Unspecified osteomyelitis
